Gene set: CCL8
Species: Homo sapiens
Database: Harmonizome dataset Pathway Commons Protein-Protein Interactions
Description: chemokine (C-C motif) ligand 8. This antimicrobial gene is one of several chemokine genes clustered on the q-arm of chromosome 17. Chemokines form a superfamily of secreted proteins involved in immunoregulatory and inflammatory processes. The superfamily is divided into four subfamilies based on the arrangement of N-terminal cysteine residues of the mature peptide. This chemokine is a member of the CC subfamily which is characterized by two adjacent cysteine residues. This cytokine displays chemotactic activity for monocytes, lymphocytes, basophils and eosinophils. By recruiting leukocytes to sites of inflammation this cytokine may contribute to tumor-associated leukocyte infiltration and to the antiviral state against HIV infection. [provided by RefSeq, Sep 2014] (NCBI Entrez Gene Database, 6355)
Link: http://www.ncbi.nlm.nih.gov/gene/6355
Set type: interacting protein
Association: protein-protein associations from low-throughput or high-throughput protein-protein interaction data
Measurement: association by data aggregation

Genes (7):
- CCR1 (C-C motif chemokine receptor 1)
- CCR2 (C-C motif chemokine receptor 2)
- CCR3 (C-C motif chemokine receptor 3)
- CCR5 (C-C motif chemokine receptor 5)
- GRK6 (G protein-coupled receptor kinase 6)
- MMP3 (matrix metallopeptidase 3)
- VCAN (versican)
